microRNA set: positive regulation of odontogenesis (GO:0042482)
Species: Mus musculus
Database: miEAA, GO Annotations indirect mature

microRNAs (20):
mmu-miR-677-5p, mmu-miR-9-5p, mmu-miR-362-5p, mmu-miR-378b, mmu-miR-129-5p, mmu-miR-1897-5p, mmu-miR-431-5p, mmu-miR-324-3p, mmu-miR-501-5p, mmu-miR-130b-3p, mmu-miR-541-5p, mmu-miR-29b-2-5p, mmu-miR-669e-5p, mmu-miR-181b-5p, mmu-miR-105, mmu-miR-27a-3p, mmu-miR-3074-2-3p, mmu-miR-687, mmu-miR-706, mmu-miR-1933-3p
